TG(16:1(9Z)/18:2(9Z,12Z)/18:3(9Z,12Z,15Z))
Homo sapiens, Harmonizome dataset HMDB Metabolites of Enzymes

Link: http://www.hmdb.ca/metabolites/HMDB48758
Set type: metabolite
Association: protein-metabolite associations by manual literature curation
Measurement: association by literature curation

Genes (34):
- APOA1 (apolipoprotein A1)
- APOA4 (apolipoprotein A4)
- APOA5 (apolipoprotein A5)
- APOB (apolipoprotein B)
- APOC3 (apolipoprotein C3)
- APOE (apolipoprotein E)
- CD36 (CD36 molecule (CD36 blood group))
- CEL (carboxyl ester lipase)
- CES1 (carboxylesterase 1)
- CETP (cholesteryl ester transfer protein)
- CPT1A (carnitine palmitoyltransferase 1A)
- CPT1B (carnitine palmitoyltransferase 1B)
- CPT2 (carnitine palmitoyltransferase 2)
- DGAT1 (diacylglycerol O-acyltransferase 1)
- DGAT2 (diacylglycerol O-acyltransferase 2)
- LIPA (lipase A, lysosomal acid type)
- LIPC (lipase C, hepatic type)
- LIPE (lipase E, hormone sensitive type)
- LIPF (lipase F, gastric type)
- LIPG (lipase G, endothelial type)
- LPL (lipoprotein lipase)
- MGLL (monoglyceride lipase)
- MOGAT1 (monoacylglycerol O-acyltransferase 1)
- MOGAT2 (monoacylglycerol O-acyltransferase 2)
- MOGAT3 (monoacylglycerol O-acyltransferase 3)
- MTTP (microsomal triglyceride transfer protein)
- P4HB (prolyl 4-hydroxylase subunit beta)
- PLB1 (phospholipase B1)
- PNLIP (pancreatic lipase)
- PNLIPRP1 (pancreatic lipase related protein 1)
- PNLIPRP2 (pancreatic lipase related protein 2 (gene/pseudogene))
- PNPLA3 (patatin like domain 3, 1-acylglycerol-3-phosphate O-acyltransferase)
- PNPLA4 (patatin like domain 4, phospholipase and triacylglycerol lipase)
- SLC27A1 (solute carrier family 27 member 1)
